cystic kidney disease
Homo sapiens, Alliance of Genome Resources disease annotations

A kidney disease that is characterized by the formation of cysts (fluid-filled sacs) in and around the kidney.

Identifier: DOID:2975
Synonyms: cystic kidney; cystic kidney diseases; cystic kidneys; Cystic Renal Disease
Parent terms: is a kidney disease
Child terms with annotated genes: Senior-Loken syndrome (8); renal-hepatic-pancreatic dysplasia (2); autosomal dominant tubulointerstitial kidney disease 1 (1); Meckel syndrome 12 (1); polycystic kidney disease (99); Joubert syndrome 1 (1); Joubert Syndrome 2 (1); Joubert syndrome 4 (3); Joubert syndrome 7 (1); renal cysts and diabetes syndrome (1); ventriculomegaly - cystic kidney disease (1); cystic renal dysplasia (1); nephronophthisis (27); Multicystic Dysplastic Kidney (4)
Evidence codes: IAGP association of genotype and phenotype; IEA electronic annotation; IEP expression pattern

Associated genes (13):
- BICC1 (BicC family RNA binding protein 1): implicated via orthology, IEA based on BicC (Dme), Bicc1 (Mmu)
- BMP4 (bone morphogenetic protein 4): implicated, IAGP PMID:24131739
- CEP290 (centrosomal protein 290): implicated via orthology, IEA based on Cep290 (Mmu)
- DNM2 (dynamin 2): implicated via orthology, IEA based on Dnm2 (Mmu)
- EPHB4 (EPH receptor B4): implicated via orthology, IEA based on Ephb4 (Mmu)
- IFT172 (intraflagellar transport 172): implicated via orthology, IEA based on ift172 (Dre)
- LAMA5 (laminin subunit alpha 5): implicated via orthology, IEA based on Lama5 (Mmu)
- PDGFA (platelet derived growth factor subunit A): marker, IEP PMID:9200407
- ROBO1 (roundabout guidance receptor 1): implicated via orthology, IEA based on Robo1 (Mmu)
- RPGRIP1L (RPGRIP1 like): implicated, IAGP PMID:17558409
- SLIT2 (slit guidance ligand 2): implicated via orthology, IEA based on Slit2 (Mmu)
- TMEM67 (transmembrane protein 67): implicated via orthology, IEA based on Tmem67 (Mmu)
- TTC21B (tetratricopeptide repeat domain 21B): implicated via orthology, IEA based on Ttc21b (Mmu)

Further genes annotated to more specific terms (122):
- INVS (inversin)
- TULP3 (TUB like protein 3)
- SLC41A1 (solute carrier family 41 member 1)
- AHI1 (Abelson helper integration site 1)
- TMEM107 (transmembrane protein 107)
- IFT88 (intraflagellar transport 88)
- EPAS1 (endothelial PAS domain protein 1)
- NPHP4 (nephrocystin 4)
- HDAC6 (histone deacetylase 6)
- NPPB (natriuretic peptide B)
- PTGS1 (prostaglandin-endoperoxide synthase 1)
- EDN1 (endothelin 1)
- TTC21A (tetratricopeptide repeat domain 21A)
- CYS1 (cystin 1)
- PIK3CA (phosphatidylinositol-4,5-bisphosphate 3-kinase catalytic subunit alpha)
- STAT6 (signal transducer and activator of transcription 6)
- IL1RN (interleukin 1 receptor antagonist)
- MMP1 (matrix metallopeptidase 1)
- PTMA (prothymosin alpha)
- GANAB (glucosidase II alpha subunit)
- GFER (growth factor, augmenter of liver regeneration)
- CTSB (cathepsin B)
- UMOD (uromodulin)
- STAM2 (signal transducing adaptor molecule 2)
- ITGA8 (integrin subunit alpha 8)
- HSDL1 (hydroxysteroid dehydrogenase like 1)
- ZNF423 (zinc finger protein 423)
- MYC (MYC proto-oncogene, bHLH transcription factor)
- DNAAF1 (dynein axonemal assembly factor 1)
- CD14 (CD14 molecule)
- ANKS6 (ankyrin repeat and sterile alpha motif domain containing 6)
- SCLT1 (sodium channel and clathrin linker 1)
- AGT (angiotensinogen)
- SOD1 (superoxide dismutase 1)
- C9 (complement C9)
- DCDC2 (doublecortin domain containing 2)
- BECN1 (beclin 1)
- CYP4A11 (cytochrome P450 family 4 subfamily A member 11)
- TNC (tenascin C)
- BGLAP (bone gamma-carboxyglutamate protein)
- AKT1 (AKT serine/threonine kinase 1)
- CC2D2A (coiled-coil and C2 domain containing 2A)
- SPP1 (secreted phosphoprotein 1)
- KIF28P (kinesin family member 28, pseudogene)
- IFT140 (intraflagellar transport 140)
- PKD1L3 (polycystin 1 like 3, transient receptor potential channel interacting)
- NPHP3 (nephrocystin 3)
- C3 (complement C3)
- AQP1 (aquaporin 1 (Colton blood group))
- LRP2 (LDL receptor related protein 2)
- ELN (elastin)
- ANGPT2 (angiopoietin 2)
- WWTR1 (WW domain containing transcription regulator 1)
- IQCB1 (IQ motif containing B1)
- KIF3A (kinesin family member 3A)
- PKD2L1 (polycystin 2 like 1, transient receptor potential cation channel)
- NPHP1 (nephrocystin 1)
- CDC25A (cell division cycle 25A)
- CEP83 (centrosomal protein 83)
- CFTR (CF transmembrane conductance regulator)
- MKS1 (MKS transition zone complex subunit 1)
- PKHD1 (PKHD1 ciliary IPT domain containing fibrocystin/polyductin)
- B9D1 (B9 domain containing 1)
- INPP5E (inositol polyphosphate-5-phosphatase E)
- XYLT2 (xylosyltransferase 2)
- PKD2L2 (polycystin 2 like 2, transient receptor potential cation channel)
- TIMP1 (TIMP metallopeptidase inhibitor 1)
- MAPKBP1 (mitogen-activated protein kinase binding protein 1)
- STAM (signal transducing adaptor molecule)
- GPBAR1 (G protein-coupled bile acid receptor 1)
- HNF1B (HNF1 homeobox B)
- FLNC (filamin C)
- IFT54 (intraflagellar transport 54)
- HSD17B3 (hydroxysteroid 17-beta dehydrogenase 3)
- LCN2 (lipocalin 2)
- DLL4 (delta like canonical Notch ligand 4)
- ALG9 (ALG9 alpha-1,2-mannosyltransferase)
- NOS3 (nitric oxide synthase 3)
- LRP5 (LDL receptor related protein 5)
- TMEM218 (transmembrane protein 218)
- DNAJB11 (DnaJ heat shock protein family (Hsp40) member B11)
- ACE (angiotensin I converting enzyme)
- HSD17B12 (hydroxysteroid 17-beta dehydrogenase 12)
- RPS6KB1 (ribosomal protein S6 kinase B1)
- NEK1 (NIMA related kinase 1)
- PLA2G4A (phospholipase A2 group IVA)
- PITX2 (paired like homeodomain 2)
- PKD1 (polycystin 1, transient receptor potential channel interacting)
- CTSH (cathepsin H)
- SLC4A2 (solute carrier family 4 member 2)
- CEP164 (centrosomal protein 164)
- TBX18 (T-box transcription factor 18)
- SERPING1 (serpin family G member 1)
- C2 (complement C2)
- CYP4A22 (cytochrome P450 family 4 subfamily A member 22)
- SLC34A1 (solute carrier family 34 member 1)
- ARL3 (ARF like GTPase 3)
- FOS (Fos proto-oncogene, AP-1 transcription factor subunit)
- SDCCAG8 (SHH signaling and ciliogenesis regulator SDCCAG8)
- WDR19 (WD repeat domain 19)
- MMP9 (matrix metallopeptidase 9)
- ALG5 (ALG5 dolichyl-phosphate beta-glucosyltransferase)
- CNTRL (centriolin)
- PTGS2 (prostaglandin-endoperoxide synthase 2)
- GLIS2 (GLIS family zinc finger 2)
- CFB (complement factor B)
- TSC1 (TSC complex subunit 1)
- LATS1 (large tumor suppressor kinase 1)
- DZIP1L (DAZ interacting zinc finger protein 1 like)
- TMEM216 (transmembrane protein 216)
- HIF1A (hypoxia inducible factor 1 subunit alpha)
- CRB2 (crumbs cell polarity complex component 2)
- CDKN1A (cyclin dependent kinase inhibitor 1A)
- PPARG (peroxisome proliferator activated receptor gamma)
- GNAS (GNAS complex locus)
- XPNPEP3 (X-prolyl aminopeptidase 3)
- NEK8 (NIMA related kinase 8)
- PKD2 (polycystin 2, transient receptor potential cation channel)
- ATF1 (activating transcription factor 1)
- MTOR (mechanistic target of rapamycin kinase)
- PANX1 (pannexin 1)
- KIF14 (kinesin family member 14)
